# Receptor kinases

Organism: Homo sapiens
Source: HGNC gene groups

Receptor tyrosine kinases (58):
ERBB4 ROR1 EPHB6 INSR FGFR2 PDGFRA EPHA7 EPHA8 EPHA1 FGFR4 KDR FLT4 EPHB3 MST1R DDR1 DDR2 STYK1 EPHB1 TEK ROS1 EPHA10 EPHA4 LTK FGFR3 NTRK2
EGFR LMTK1 RET EPHA6 CSF1R EPHA5 MUSK MERTK MET TIE1 ERBB3 PTK7 AXL LMTK2 PDGFRB ROR2 FLT1 ALK LMTK3 FLT3 NTRK3 NTRK1 IGF1R EPHA3 ERBB2
INSRR KIT EPHA2 EPHB2 FGFR1 RYK TYRO3 EPHB4

Receptor serine/threonine kinase family (RSTK) (12):
ACVR1, ACVR1B, ACVR1C, ACVR2A, ACVR2B, ACVRL1, AMHR2, BMPR1A, BMPR1B, BMPR2, TGFBR1, TGFBR2

Identifier: HGNC group 320
Child terms with annotated genes: Receptor tyrosine kinases (58); Receptor serine/threonine kinase family (RSTK) (12)
